Organism: Canis lupus familiaris
Source: Gene Ontology annotations
Aspect: biological process
Evidence codes: IEA electronic annotation

Genes annotated directly: involved in, IEA (6):
- ATF4 (activating transcription factor 4)
- EIF2AK3 (eukaryotic translation initiation factor 2 alpha kinase 3)
- EIF2S1 (eukaryotic translation initiation factor 2 subunit alpha)
- NFE2L2 (NFE2 like bZIP transcription factor 2)
- QRICH1 (glutamine rich 1)
- RPAP2 (RNA polymerase II associated protein 2)

GO term: PERK-mediated unfolded protein response
The series of molecular signals mediated by the endoplasmic reticulum membrane stress sensor PERK (PKR-like ER kinase). Begins with activation of PERK in response to endoplasmic reticulum (ER) stress and ends with regulation of a downstream cellular process, e.g. transcription. The main substrate of PERK is the translation initiation factor eIF2alpha. Serine-phosphorylation of eIF2alpha by PERK inactivates eIF2alpha and inhibits general protein translation. In addition, eIF2alpha phosphorylation preferentially increases the translation of selective mRNAs such as ATF4 (activating transcription factor 4), which up regulates a subset of UPR genes required to restore folding capacity.
Identifier: GO:0036499
Synonyms: endoplasmic reticulum unfolded protein response; PERK signaling; PERK branch of UPR; PKR-like ER kinase signal transduction; UPR signaling by PERK stress sensor
Parent terms: is a ER-nucleus signaling pathway; is a endoplasmic reticulum unfolded protein response; is a integrated stress response signaling
